Gene set: PMC6518697 F6
Species: Homo sapiens
Database: Enrichr library PFOCR Pathways 2023
Study: PMC6518697
Set type: genes read from a pathway figure of a published paper
Resource: https://pfocr.wikipathways.org/

Genes (26):
ANGPT1, BCAN, DENND2A, DNA2, DNAH2, EMCN, EZH2, FHOD3, HEY2, KLF2, LFNG, LGALS9, MMP7, NPR3, NTRK2, PDGFRA, SAA1, SAA2, SCUBE3, SMAD3, SOCS3, SPINK1, STAT3, TLL1, TNC,
VEGFA
